Set: increased interleukin-6 secretion
Species: Mus musculus (genes given as human orthologs)
Database: Harmonizome dataset MPO Gene-Phenotype Associations
Description: increase in the production or release of a cytokine that stimulates the growth and differentiation of B-cells and is also a growth factor for hybridomas and plasmacytomas, and is produced by many different cells including T-cells, monocytes and fibroblasts (Mammalian Phenotype Ontology, MP_0008705)
Link: http://www.informatics.jax.org/searches/Phat.cgi?id=MP:0008705
Set type: phenotype
Association: gene-phenotype associations from phenotyping studies of knockout mice
Measurement: association by various assays depending on phenotype

Genes (65):
- ACP1 (acid phosphatase 1)
- ADORA2B (adenosine A2b receptor)
- AIRE (autoimmune regulator)
- APOE (apolipoprotein E)
- ARRB2 (arrestin beta 2)
- ASH1L (ASH1 like histone lysine methyltransferase)
- ATG9A (autophagy related 9A)
- B3GNT2 (UDP-GlcNAc:betaGal beta-1,3-N-acetylglucosaminyltransferase 2)
- BAG4 (BAG cochaperone 4)
- CBLB (Cbl proto-oncogene B)
- CD44 (CD44 molecule (IN blood group))
- CLEC4D (C-type lectin domain family 4 member D)
- CLEC6A (C-type lectin domain containing 6A)
- DMD (dystrophin)
- DUSP1 (dual specificity phosphatase 1)
- DUSP4 (dual specificity phosphatase 4)
- FOS (Fos proto-oncogene, AP-1 transcription factor subunit)
- GRN (granulin precursor)
- HSPA1B (heat shock protein family A (Hsp70) member 1B)
- HSPB1 (heat shock protein family B (small) member 1)
- IDO1 (indoleamine 2,3-dioxygenase 1)
- IFNGR1 (interferon gamma receptor 1)
- IKBKG (inhibitor of nuclear factor kappa B kinase regulatory subunit gamma)
- IL12RB2 (interleukin 12 receptor subunit beta 2)
- IL17RA (interleukin 17 receptor A)
- IL6ST (interleukin 6 cytokine family signal transducer)
- ING4 (inhibitor of growth family member 4)
- IRAK3 (interleukin 1 receptor associated kinase 3)
- LEP (leptin)
- LEPR (leptin receptor)
- LGALS3 (galectin 3)
- MAP4K1 (mitogen-activated protein kinase kinase kinase kinase 1)
- MBTPS1 (membrane bound transcription factor peptidase, site 1)
- MMP28 (matrix metallopeptidase 28)
- MOG (myelin oligodendrocyte glycoprotein)
- NCKAP1L (NCK associated protein 1 like)
- NCOA3 (nuclear receptor coactivator 3)
- NFKBID (NFKB inhibitor delta)
- NLRX1 (NLR family member X1)
- PBK (PDZ binding kinase)
- PGLYRP1 (peptidoglycan recognition protein 1)
- PGLYRP2 (peptidoglycan recognition protein 2)
- PGLYRP3 (peptidoglycan recognition protein 3)
- PGLYRP4 (peptidoglycan recognition protein 4)
- PIK3CG (phosphatidylinositol-4,5-bisphosphate 3-kinase catalytic subunit gamma)
- POMC (proopiomelanocortin)
- PPARGC1A (PPARG coactivator 1 alpha)
- PRKCD (protein kinase C delta)
- RABGEF1 (RAB guanine nucleotide exchange factor 1)
- RHBDD3 (rhomboid domain containing 3)
- SIGIRR (single Ig and TIR domain containing)
- SLPI (secretory leukocyte peptidase inhibitor)
- TANK (TRAF family member associated NFKB activator)
- TBK1 (TANK binding kinase 1)
- TIPE2 (TNF alpha induced protein 8 like 2)
- TLR8 (toll like receptor 8)
- TNFRSF1A (TNF receptor superfamily member 1A)
- TNIP1 (TNFAIP3 interacting protein 1)
- TRAFD1 (TRAF-type zinc finger domain containing 1)
- TRPV1 (transient receptor potential cation channel subfamily V member 1)
- TYROBP (transmembrane immune signaling adaptor TYROBP)
- USP18 (ubiquitin specific peptidase 18)
- USP25 (ubiquitin specific peptidase 25)
- ZC3H12A (zinc finger CCCH-type containing 12A)
- ZC3H12D (zinc finger CCCH-type containing 12D)
